RDS-04-010
Homo sapiens, Probes & Drugs

Targets (4):
- SLC6A4 (solute carrier family 6 member 4): biochemical pActivity 4.72
- SIGMAR1 (sigma receptor chaperone 1): biochemical pActivity 6.5
- KCNH2 (potassium voltage-gated channel subfamily H member 2): biochemical pActivity 5.14
- SLC6A3 (solute carrier family 6 member 3): biochemical pActivity 6.61; cellular pActivity 6.32
